Structure: NSMR
Species: Caenorhabditis elegans
Database: Alliance of Genome Resources curated wild-type expression
Description: Pharyngeal neurosecretory motorneuron, contain serotonin
Identifier: WBbt:0004446
Parent terms: is a NSM

Genes expressed here (77):
- aho-3 (Alpha/beta hydrolase domain-containing protein aho-3): (Nematoda Life Stage, in situ reporter) PMID:22512337
- bas-1 (Aromatic-L-amino-acid decarboxylase): (Nematoda Life Stage, in situ reporter) PMID:15287963; (Nematoda Life Stage, in situ reporter) PMID:33378642
- cat-1 (Major facilitator superfamily (MFS) profile domain-containing protein): (Nematoda Life Stage, immunohistochemistry) PMID:9870940
- cat-4 (GTP cyclohydrolase 1): (Nematoda Life Stage, in situ reporter) PMID:12135927; (Nematoda Life Stage, in situ reporter) PMID:25808955
- ced-3 (Cell death protein 3 subunit p17): (Nematoda Life Stage, in situ reporter) PMID:26657541
- ceh-100 (Homeobox domain-containing protein): (L4 larva Ce, expression assay) PMID:32814896
- ceh-2 (Homeobox protein ceh-2): (Nematoda Life Stage, immunohistochemistry) PMID:12810585; (Nematoda Life Stage, in situ reporter) PMID:33378642; 1 more
- ceh-21 (Homeobox protein ceh-21): (L4 larva Ce, in situ reporter) PMID:32814896
- ceh-30 (Homeobox protein ceh-30): (L4 larva Ce, in situ reporter) PMID:32814896
- ceh-34 (Homeobox protein ceh-34): (L4 larva Ce, in situ reporter) PMID:32814896; (Nematoda Life Stage, in situ reporter) PMID:20713707
- ceh-38 (Homeobox protein ceh-38;One cut domain family member): (L4 larva Ce, in situ reporter) PMID:32814896
- ceh-39 (Homeobox protein ceh-39): (L4 larva Ce, in situ reporter) PMID:32814896
- ceh-41 (Homeobox domain-containing protein): (L4 larva Ce, in situ reporter) PMID:32814896
- ceh-44 (Homeobox protein cut-like ceh-44): (L4 larva Ce, expression assay) PMID:32814896
- ceh-48 (One cut domain family member): (L4 larva Ce, in situ reporter) PMID:32814896
- ceh-58 (Homeobox domain-containing protein): (L4 larva Ce, expression assay) PMID:32814896
- ceh-74 (Homeobox domain-containing protein): (L4 larva Ce, in situ reporter) PMID:32814896
- ceh-82 (Homeobox domain-containing protein): (L4 larva Ce, in situ reporter) PMID:32814896
- ceh-88 (Homeobox domain-containing protein): (L4 larva Ce, in situ reporter) PMID:32814896
- ceh-89 (Homeodomain-only protein): (L4 larva Ce, expression assay) PMID:32814896
- ckr-1 (G-protein coupled receptors family 1 profile domain-containing protein): (Nematoda Life Stage, in situ reporter) PMID:34766905
- del-3 (DEgenerin Like): (Nematoda Life Stage, in situ reporter) PMID:30580965
- del-7 (Acid-sensing ion channel 1-like): (Nematoda Life Stage, in situ reporter) PMID:30580965
- dkf-1 (Serine/threonine-protein kinase dkf-1): (Nematoda Life Stage, in situ reporter) PMID:16613841
- dkf-2 (Serine/threonine-protein kinase dkf-2): (Nematoda Life Stage, in situ reporter) PMID:19671928
- dop-3 (Dopamine receptor 3): (Nematoda Life Stage, in situ reporter) PMID:24353061
- eat-4 (Major facilitator superfamily (MFS) profile domain-containing protein;putative vesicular glutamate transporter eat-4): (Nematoda Life Stage, in situ reporter) PMID:9870947
- egl-18 (Putative transcription factor egl-18): (Nematoda Life Stage, in situ reporter) PMID:29553368
- egl-46 (Transcription factor egl-46): (Nematoda Life Stage, in situ reporter) PMID:29553368
- exc-7 (RRM domain-containing protein): (newly molted young adult hermaphrodite Ce, expression assay) PMID:32550450
- flp-34 (FMRF-Like Peptide): (Nematoda Life Stage, in situ reporter) PMID:32576621
- flp-4 (FMRF-Like Peptide): (Nematoda Life Stage, in situ reporter) PMID:15236235; (Nematoda Life Stage, in situ reporter) PMID:24353061
- glr-7 (GLutamate Receptor family (AMPA)): (Nematoda Life Stage, in situ reporter) PMID:11222641
- glr-8 (Ionotropic glutamate receptor L-glutamate and glycine-binding domain-containing protein): (Nematoda Life Stage, in situ reporter) PMID:33378642; (Nematoda Life Stage, in situ reporter) PMID:11222641
- goa-1 (Guanine nucleotide-binding protein G(o) subunit alpha): (Nematoda Life Stage, in situ reporter) PMID:7886454
- gpa-18 (G Protein, Alpha subunit): (Nematoda Life Stage, in situ reporter) PMID:33378642
- gpla-1 (Bursicon): (Nematoda Life Stage, in situ reporter) PMID:24353061; (Nematoda Life Stage, in situ reporter) PMID:37409228; 1 more
- hlh-3 (Helix-loop-helix protein 3): (Nematoda Life Stage, expression assay) PMID:29553368
- hst-3.1 (Sulfotransferase domain-containing protein): (Nematoda Life Stage, in situ reporter) PMID:23451335
- ins-1 (Insulin-like peptide INSL5): (Nematoda Life Stage, in situ reporter) PMID:17079685; (Nematoda Life Stage, in situ reporter) PMID:35017611; 1 more
- lin-41 (Protein lin-41): (Nematoda Life Stage, expression assay) PMID:35622497
- mgl-1 (G-protein coupled receptors family 3 profile domain-containing protein;putative metabotropic glutamate receptor mgl-1): (Nematoda Life Stage, in situ reporter) PMID:25869139; (Nematoda Life Stage, in situ reporter) PMID:24353061; 3 more
- mgl-2 (G-protein coupled receptors family 3 profile domain-containing protein): (Nematoda Life Stage, in situ reporter) PMID:25869139
- mgl-3 (G-protein coupled receptors family 3 profile domain-containing protein): (Nematoda Life Stage, in situ reporter) PMID:25869139; (Nematoda Life Stage, in situ reporter) PMID:33378642; 2 more
- mig-10 (Abnormal cell migration protein 10): (Nematoda Life Stage, in situ reporter) PMID:23028145
- mod-5 (Transporter): (Nematoda Life Stage, in situ reporter) PMID:21677178; (Nematoda Life Stage, immunohistochemistry) PMID:21677178
- mpz-1 (PDZ domain-containing protein): (Nematoda Life Stage, in situ reporter) PMID:16890216; (Nematoda Life Stage, in situ reporter) PMID:30417267
- ncam-1 (NCAM (neural cell adhesion molecule) homolog): (Nematoda Life Stage, in situ reporter) PMID:19341471
- nlp-13 (Neuropeptide-Like Protein): (Nematoda Life Stage, in situ reporter) PMID:11717458; (Nematoda Life Stage, in situ reporter) PMID:24353061
- nlp-18 (Neuropeptide-Like Protein): (Nematoda Life Stage, in situ reporter) PMID:11717458
- nlp-19 (Neuropeptide-Like Protein): (Nematoda Life Stage, in situ reporter) PMID:11717458
- nlp-3 (Neuropeptide-Like Protein): (Nematoda Life Stage, in situ reporter) PMID:30677018; (Nematoda Life Stage, in situ reporter) PMID:11717458; 1 more
- npr-6 (G-protein coupled receptors family 1 profile domain-containing protein): (Nematoda Life Stage, in situ reporter) PMID:25372608
- ntc-1 (Nematocin): (Nematoda Life Stage, in situ reporter) PMID:23112335; (Nematoda Life Stage, in situ reporter) PMID:23112336
- pezo-1 (Piezo-type mechanosensitive ion channel component 1): (Nematoda Life Stage, in situ reporter) PMID:34854875
- pfk-1.1 (ATP-dependent 6-phosphofructokinase 1): (Nematoda Life Stage, in situ reporter) PMID:27068791
- plr-1 (putative E3 ubiquitin-protein ligase plr-1): (Nematoda Life Stage, in situ reporter) PMID:24401370
- ptps-1 (Putative 6-pyruvoyl tetrahydrobiopterin synthase): (Nematoda Life Stage, in situ reporter) PMID:24353061
- qdpr-1 (Dihydropteridine reductase): (Nematoda Life Stage, in situ reporter) PMID:25808955
- rig-3 (Neuronal immunoglobulin domain-containing protein rig-3): (Nematoda Life Stage, in situ reporter) PMID:19341471
- rig-6 (Contactin rig-6): (Nematoda Life Stage, in situ reporter) PMID:19341471
- scd-2 (ALK tyrosine kinase receptor homolog scd-2): (Nematoda Life Stage, in situ reporter) PMID:24353061
- ser-2 (G-protein coupled receptors family 1 profile domain-containing protein;Tyramine receptor Ser-2): (Nematoda Life Stage, in situ reporter) PMID:14568548
- ser-4 (G-protein coupled receptors family 1 profile domain-containing protein): (Nematoda Life Stage, in situ reporter) PMID:23023001; (Nematoda Life Stage, in situ reporter) PMID:35254908
- spp-12 (Saposin B-type domain-containing protein): (Nematoda Life Stage, in situ reporter) PMID:22519640
- srab-4 (Serpentine Receptor, class AB (Class A-like)): (Nematoda Life Stage, in situ reporter) PMID:15618405
- tbx-2 (T-box protein 2): (Nematoda Life Stage, immunohistochemistry) PMID:14750151
- tph-1 (Biopterin-dependent aromatic amino acid hydroxylase family profile domain-containing protein): (Nematoda Life Stage, expression assay) PMID:18400083; (Nematoda Life Stage, in situ reporter) PMID:33378642; 8 more
- tsp-17 (Tetraspanin-17): (Nematoda Life Stage, in situ reporter) PMID:25474638
- ttx-3 (LIM/homeobox protein ttx-3): (Nematoda Life Stage, in situ reporter) PMID:24353061; (L4 larva Ce, expression assay) PMID:32814896
- twk-46 (Two pore potassium channel protein sup-9): (Nematoda Life Stage, in situ reporter) PMID:25372608
- tyra-2 (Tyramine receptor tyra-2): (Nematoda Life Stage, in situ reporter) PMID:15953361; (Nematoda Life Stage, in situ reporter) PMID:31320626
- unc-103 (Cyclic nucleotide-binding domain-containing protein;Potassium voltage-gated channel unc-103): (Nematoda Life Stage, in situ reporter) PMID:16399684
- unc-47 (Vesicular GABA transporter): (Nematoda Life Stage, in situ reporter) PMID:27740909
- unc-86 (Transcription factor unc-86): (L4 larva Ce, expression assay) PMID:32814896; (Nematoda Life Stage, immunohistochemistry) PMID:2257628; 3 more
- unc-9 (Innexin;Innexin unc-9): (Nematoda Life Stage, in situ reporter) PMID:19621339
- zfh-2 (Zinc Finger and Homeobox;Zinc finger homeobox protein 4;Zinc finger protein): (L4 larva Ce, expression assay) PMID:32814896
